Organism: Homo sapiens
Source: ChEA3, ARCHS4 co-expression library
Content: the 300 genes whose expression follows the factor's most closely across public RNA-seq samples

Co-expressed genes (300):
CD68 IFI30 EMILIN2 C1QC CD163 FPR3 CCR1 FCGRT STAB1 CSF1R LGMN PLEKHO2 CD14 CTSB TYROBP C1QA GRN C5AR1 LHFPL2 SLC43A2 LILRB4 PSAP LACC1 FUCA1 CTSZ
SLC15A3 FCER1G MS4A7 C3AR1 TLR2 CXCL16 CLEC5A MSR1 MAN2B1 ADAP2 NPL SIGLEC1 CMKLR1 PILRA PLAUR LILRB5 VSIG4 CYBB LILRB1 SLAMF8 ADA2 CREG1 AIF1 RAB7B SLCO2B1
PIK3R5 CCR5 LILRB2 SIGLEC9 OLR1 SIRPA NPC2 CD4 CD86 GPR84 GPX1 FOLR2 CAPG EPB41L3 MMP9 LAPTM5 SLC11A1 CD300E CEBPB HMOX1 CTSL IFNGR2 METRNL TNFRSF1B PLA2G7
TREM2 TYMP SEMA6B ACP5 GAA KCTD12 C1QB MPEG1 SLC37A2 CTSD MYO9B LAIR1 CD83 ITGAX LGALS9 ITGB2 MGAT1 SLC7A7 CD84 TBXAS1 MS4A4A OSCAR ATP6V1B2 AMPD3 TMEM176B
TLR4 CLEC7A OLFML2B ENG FTL MERTK MS4A6A RNF130 HLA-DRB1 HCK SRC NINJ1 SGK1 PLD3 SH3TC1 CTSS GPNMB IRF5 LY86 SLC31A2 RAPGEF1 SPI1 TNFSF13 THBD SLC36A1
UNC93B1 PTAFR PTPRE LAMP1 RAB20 HAVCR2 TRPM2 GNS PFKFB3 PLEKHM2 ASAH1 AP1B1 PLXDC2 TMEM51 IGSF6 CD300C IL1B RGL1 HK3 RHBDF2 CYP1B1 THEMIS2 LYN TFEC ACSL1
FLVCR2 TOM1 BRI3 HEXB LILRA6 CCL3 FAM20C RNASE6 ADGRE2 SH2B3 PLEK RNF19B EEPD1 FCGR1A RNASE1 FERMT3 ARAP1 SPP1 CSF2RA KIAA0930 CYFIP1 SPHK1 PPIF KCNQ1 RENBP
IL10RA TPP1 RNASET2 RIN3 PI4K2A NRROS ABHD12 GM2A FTH1 FCGR2C TREM1 TCIRG1 CD163L1 FCGR3A FNIP2 APOE SH3BP2 GPR34 CD300LB MMP19 JDP2 GCH1 HLA-DMA RELT FCGR2B
IRAK2 ITGAM LRRC25 NR1H3 CCL2 DMXL2 LACTB CYTH4 NFKBIE EGR2 ZMYND15 CPVL ABCD1 IL13RA1 P2RX4 SCPEP1 IL6R PTPRJ HLA-DRB4 CYP27A1 HLA-DMB GPR137B PLXND1 SLC7A8 PLEKHO1
CD180 ZNF385A FCAR DOCK4 MCOLN1 HBEGF SYK SLC49A3 FKBP15 KCNK13 STX11 NAGA NCF2 FMNL3 SLC30A8 TMEM176A HLX RASSF4 ARHGAP31 CCL7 PIK3AP1 NAGK ARHGEF10L CYBA VASH1
TMEM106A LCP2 HLA-DPB1 SQOR SIGLEC7 PID1 HLA-DRB3 CTSH MRC1 MPP1 ALOX5 FCGR1BP PRKCD AOAH SLC39A8 ATP13A3 NLRP3 GRB2 FOSL2 ARRB2 GRINA ADORA3 SEMA4A HLA-DPA1 TICAM1
GPR68 SIGLEC10 NUMB GCG DRAM1 PLCB2 IL1RN ERO1B AP5B1 LILRA3 FGR RNASEK ANKH CTSA IL18BP MAP3K8 ICAM1 CLEC4E LY96 TLR8 GNA15 NLRC4 HLA-DQB1 SLC8B1 ATP6AP1

Transcription factor: MAFB (MAF bZIP transcription factor B)
